# phosphatidylinositol biosynthetic process

Organism: Homo sapiens
Source: Harmonizome dataset GO Biological Process Annotations 2025
Set type: biological process
Association: gene-biological process associations from curated gene annotations
Measurement: association by literature curation

The chemical reactions and pathways resulting in the formation of phosphatidylinositol, any glycophospholipid in which the sn-glycerol 3-phosphate residue is esterified to the 1-hydroxyl group of 1D-myo-inositol. (Gene Ontology, GO_0006661)

Genes (92):
BMX, CDIPT, CHEK2, CWH43, DPM1, DPM2, DPM3, EFR3A, EFR3B, FIG4, HYCC1, HYCC2, IMPA1, INPP4A, INPP4B, INPP5D, INPP5E, INPP5F, INPP5J, INPP5K, INPPL1, IP6K1, IP6K2, IP6K3, ITPKA,
ITPKB, ITPKC, MBOAT7, MPPE1, MTM1, MTMR1, MTMR14, MTMR2, MTMR3, MTMR4, MTMR6, MTMR7, OCRL, PGAP1, PGAP2, PGAP3, PGAP4, PI4K2A, PI4K2B, PI4KA, PI4KB, PIGA, PIGB, PIGC, PIGF,
PIGG, PIGH, PIGL, PIGM, PIGN, PIGO, PIGP, PIGQ, PIGU, PIGV, PIGW, PIGY, PIGZ, PIK3C2A, PIK3C3, PIK3CA, PIK3CB, PIK3CG, PIK3R1, PIKFYVE, PIP4K2A, PIP4K2B, PIP4K2C, PIP5K1A, PIP5K1B,
PIP5K1C, PIP5KL1, PITPNM1, PITPNM2, PITPNM3, PLCG2, PTEN, SACM1L, SLC30A5, SMG1, SYNJ1, SYNJ2, TMEM150A, TPTE2, TTC7A, TTC7B, VAC14

Link: http://amigo.geneontology.org/amigo/term/GO:0006661
